Compound: metronidazole
Species: Homo sapiens
Database: DSigDB
Evidence: text mining of abstracts

Genes named with it (28):
- ALB (albumin): PMID 23780568, 25001255, 23007285, 24488107, 22274693, 23497632
- ATP4A (ATPase H+/K+ transporting subunit alpha): PMID 21721449, 24633026, 21136236, 23466915, 23680708, 24651587
- ATP8A2 (ATPase phospholipid transporting 8A2): PMID 20173039, 23614555, 24820073, 20456926, 24776744, 24558036
- AZI2 (5-azacytidine induced 2): PMID 23349739, 23451705, 20089970, 21654927, 24807468, 22077148
- BBS9 (Bardet-Biedl syndrome 9): PMID 23143633, 20229277, 21383535, 20480901, 22165007, 22658465
- BID (BH3 interacting domain death agonist): PMID 21916313, 24283058, 23305083, 24294744, 22284248, 20109071
- CHRM1 (cholinergic receptor muscarinic 1): PMID 21683483, 24534536, 23787289, 24327446, 20488588, 22832309
- CYP2C8 (cytochrome P450 family 2 subfamily C member 8): PMID 24833855, 21632579, 23302640, 23302640, 23356886, 23813797
- CYREN (cell cycle regulator of NHEJ): PMID 23862263, 21042443, 20173039, 20551481, 23283615, 22433825
- DSC2 (desmocollin 2): PMID 24059093, 23373260, 22940251, 22226009, 22800730, 20559493
- EGFR (epidermal growth factor receptor): PMID 20110632, 20594859, 21920766, 21738965, 22070864
- IL6 (interleukin 6): PMID 18499764, 21890507, 22126282, 23287648, 20399284, 21668769
- INS (insulin): PMID 19796778, 22139337, 22342426, 24725198, 25068305, 20616109
- KSR1 (kinase suppressor of ras 1): PMID 23403424, 21803769, 23977147, 24943374, 23013010, 21983195
- LTF (lactotransferrin): PMID 21167951, 23487367, 20140481, 22265329, 22332957, 23661891
- MET (MET proto-oncogene, receptor tyrosine kinase): PMID 22050545, 21235333, 22220767, 23729461, 23297772, 20670293
- OPRM1 (opioid receptor mu 1): PMID 23624289, 23624289, 23624289, 24035914, 24035914
- OPTN (optineurin): PMID 20630755, 23487367, 23487367, 24027765, 20399284, 21668769
- PLXNA3 (plexin A3): PMID 23127327, 19497024, 22786861, 23614555, 23836516, 24762681
- POMC (proopiomelanocortin): PMID 23684991, 23747571, 22342426, 23916481, 24035914
- PRDX5 (peroxiredoxin 5): PMID 22832309, 22677132, 21602576, 22449940, 22610278, 24533278
- RHO (rhodopsin): PMID 20058308, 20972390, 22815753, 23383182, 20720220, 23141517
- SERPINF2 (serpin family F member 2): PMID 24374454, 22240292, 23122401, 20549955, 22553692
- SGCD (sarcoglycan delta): PMID 22321140, 24913531, 24638336, 24638294, 24638638
- SLC7A1 (solute carrier family 7 member 1): PMID 23301443, 22605853, 22411046, 20302591, 22615608, 23884169
- TNF (tumor necrosis factor): PMID 22099496, 22826237, 21890507, 21038790, 21038790, 23897285
- TRAPPC9 (trafficking protein particle complex subunit 9): PMID 24726773, 22024384, 19904825, 22041275, 23500020
- TXN (thioredoxin): PMID 23403423, 21899303, 22733411, 22610278, 20093143
